Organism: Homo sapiens
Source: ChEA3 tissue library, urinary
Content: genes co-expressed with the factor in samples of this tissue

Co-expressed genes (300):
ZBED4 HASPIN URB2 TWNK ZBTB39 GTF3C4 ZIC2 LHFPL4 SOCS7 NLE1 TCAF1P1 FOXO3B RAB39A JPH1 ISL2 MNX1 ZNF749 RP11-424C20.2 KLHL11 INSM1 RBM12 RP11-578F21.10 CTD-2375G15.1 SMG8 FSCN1P1
AFG2B LMTK2 MIEF1 E2F1 GEMIN4 NPTX1 YY1 RPSAP4 AEN KIF26A ESPL1 FMR1 RP11-528A10.1 RPSAP46 EEF1GP5 GAPDHP2 ETF1P1 RPL4P5 BEND3 AC003006.7 ZNF282 FOXI3 IGF2BP1 PHF13 RPS26P28
DHX37 ZNF536 CTD-2571E19.3 JADE3 SMIM45 TUBB8P4 MAPK8IP2 AC093698.1 EPHA8 ZNF687 RPSAP2 KBTBD6 ZNF646 FNDC8 AC003002.4 XRCC3 RP11-627K11.1 TLX3 H2AC3P HMGB2P1 RP11-12D5.5 ZNF142 PPRC1 PHB1P3 RP11-254A17.1
FOXB1 POMK ZNF473 TSR1 KCTD15 ZC3H4 RNF169 PFAS RPS2P48 ELK2AP NPM1P14 KMT2B PBX2P1 NUP50 RP11-335F8.2 PHB1P11 TUBBP1 BEND4 RP11-125H8.1 HRK ATP1A3 CDC20P1 RPS2P6 ORC1 SMIM13
CDCA2 RP11-454K7.2 UCK2 RCC2P7 RP3-337H4.6 CRKL NKX2-4 E2F2 SLC2A3P1 RPL27AP5 LRRC47 YAP1P1 RGMB GBX2 PRRC2A SLC35F1 TICRR SUV39H1 MSH6 SLC7A1 FEM1AP2 EEF1A1P8 ZNF574 ZXDA FOXK1
NOC2L PAICSP6 PRELID3BP6 HERC2P10 NOC2LP2 RP3-347M6.2 FCGR2A PROB1 SNX18P7 ABHD17AP5 ZNF45 AC002069.5 PRPF8 ENTR1 ZNF703 TMEM105 RP11-778D9.4 KPNB1 NBPF17P NF1P5 LRP3 TAF5L RP11-561B11.1 RP11-289I10.2 P2RY11
EEF1A1P2 CCDC166 CAD LSM11 LRFN1 RBM12B KIF1A CTB-88F18.2 GNG13 FKBP4P6 XRCC6P5 AC103564.6 ZNF398 RP11-621H8.2 RBM15B TUBB8P8 SPEN CCNJ HCFC1 SENP3-EIF4A1 MASTL TTI1 RP13-582O9.6 SBF1 GDF1
RP11-90H3.1 RP11-438J1.1 DAXX RPL6P27 SRGAP2D INCENP GTSE1 FASTKD5 HIC2 SLC25A1P3 AJM1 CICP9 C18orf54 RP11-206P5.2 BAK1P2 ZNF598 DIDO1 RASL10B VARS1 CTD-3138B18.4 BCOR SETP14 RP11-2C24.5 HEATR6 RPL9P18
PDCD2L RP5-1107A17.2 GTPBP3 CHML POLR1B CCNF UPF3AP1 RP11-476M19.1 CSNK1G2P1 RP11-545M17.3 MYBBP1A ZFP64 TAF5 EIF4A1P7 RLIM METTL8P1 RIMS4 DDIAS RPL7P54 ACTMAP TMPO NXT1P1 ZZZ3 DCP2 TLX1
PKD1P6 FKRP GGN RPL3P8 ATP5MF-PTCD1 GCN1 DHX33 E2F7 TRMT5 FANCE AC037459.4 RP11-439L8.2 ANKRD27 DHX34 RIMS3 ACTBP8 CHERP DGKZP1 EDC3 TASOR2 NTN3 ZSCAN29 CTD-3148I10.9 CDCA5 EIF4A1P1
AARS2 HSP90AA2P RP3-425P12.4 ELMO2P1 ZNF318 FASN BUB1B ERCC6L NALF2 SIX4 RP11-144L1.8 XPO5 JPH3 XPOT ARHGAP11A CEP72 FOXE3 ARHGAP19 PPP1R26P1 AP000354.2 CSTF2T DNAAF5 RP11-552F3.12 POLRMTP1 POLD1
RP11-863N1.4 NOP56 FEM1B TBPL2 GATAD2A PKNOX2 FAM90A14 WDCP GNL3LP1 NDC1 CDK5R1 SUV39H2 NKRF YTHDF2P1 HMX1 FKBP4P7 FIGNL1 GEMIN5 SOWAHD NOXO1 POU5F1P2 KDM5C MBD3 AP002414.1 ZKSCAN5

Transcription factor: ADNP2 (ADNP homeobox 2)
